Curated Gene Ontology annotations of one organism
Evidence codes: ISS sequence or structural similarity

polyphosphate kinase activity (molecular function, GO:0008976)
- ppk (Polyphosphate kinase): enables, ISS

Organism: Aphanizomenon baltica
